PMC10313373-jci-133-164637-s072.pdf-39-STAT5B STAT5B
Homo sapiens, Enrichr library Rummagene transcription factors

Study: PMC10313373
Set type: gene sets mined from supplementary tables of open-access papers
Resource: https://rummagene.com/

Genes (69):
- ARNT2 (aryl hydrocarbon receptor nuclear translocator 2)
- ATF4 (activating transcription factor 4)
- BDNF (brain derived neurotrophic factor)
- BRD4 (bromodomain containing 4)
- CALCA (calcitonin related polypeptide alpha)
- CD44 (CD44 molecule (IN blood group))
- CDKN1B (cyclin dependent kinase inhibitor 1B)
- CEBPA (CCAAT enhancer binding protein alpha)
- CLPP (caseinolytic mitochondrial matrix peptidase proteolytic subunit)
- COL18A1 (collagen type XVIII alpha 1 chain)
- COPS5 (COP9 signalosome subunit 5)
- CRP (C-reactive protein)
- CYP19A1 (cytochrome P450 family 19 subfamily A member 1)
- DUSP1 (dual specificity phosphatase 1)
- EGR1 (early growth response 1)
- ERBB3 (erb-b2 receptor tyrosine kinase 3)
- FCGR2A (Fc gamma receptor IIa)
- FGF7 (fibroblast growth factor 7)
- FOXO4 (forkhead box O4)
- GAST (gastrin)
- GPER1 (G protein-coupled estrogen receptor 1)
- HGF (hepatocyte growth factor)
- HIF1A (hypoxia inducible factor 1 subunit alpha)
- HRAS (HRas proto-oncogene, GTPase)
- HTT (huntingtin)
- IGF1R (insulin like growth factor 1 receptor)
- IGF2 (insulin like growth factor 2)
- IKBKG (inhibitor of nuclear factor kappa B kinase regulatory subunit gamma)
- IKZF3 (IKAROS family zinc finger 3)
- IL10RA (interleukin 10 receptor subunit alpha)
- IRF2 (interferon regulatory factor 2)
- KAT2A (lysine acetyltransferase 2A)
- KLF4 (KLF transcription factor 4)
- KRAS (KRas proto-oncogene, GTPase)
- MAPK14 (mitogen-activated protein kinase 14)
- MAPK9 (mitogen-activated protein kinase 9)
- MAVS (mitochondrial antiviral signaling protein)
- NOTCH1 (notch receptor 1)
- NR1H4 (nuclear receptor subfamily 1 group H member 4)
- OGT (O-linked N-acetylglucosamine (GlcNAc) transferase)
- PDLIM2 (PDZ and LIM domain 2)
- PLCG2 (phospholipase C gamma 2)
- PLG (plasminogen)
- PPARGC1A (PPARG coactivator 1 alpha)
- PRKAA1 (protein kinase AMP-activated catalytic subunit alpha 1)
- PRMT1 (protein arginine methyltransferase 1)
- PTEN (phosphatase and tensin homolog)
- PTGS2 (prostaglandin-endoperoxide synthase 2)
- QKI (QKI, KH domain containing RNA binding)
- RAF1 (Raf-1 proto-oncogene, serine/threonine kinase)
- RARA (retinoic acid receptor alpha)
- RET (ret proto-oncogene)
- S100A9 (S100 calcium binding protein A9)
- SHC1 (SHC adaptor protein 1)
- SIM1 (SIM bHLH transcription factor 1)
- SIRT1 (sirtuin 1)
- SMAD7 (SMAD family member 7)
- SOX11 (SRY-box transcription factor 11)
- STAT2 (signal transducer and activator of transcription 2)
- TEAD1 (TEA domain transcription factor 1)
- TFAP2A (transcription factor AP-2 alpha)
- TP63 (tumor protein p63)
- TP73 (tumor protein p73)
- TSC2 (TSC complex subunit 2)
- UCHL1 (ubiquitin C-terminal hydrolase L1)
- USP18 (ubiquitin specific peptidase 18)
- USP41P (ubiquitin specific peptidase 41, pseudogene)
- WNT3A (Wnt family member 3A)
- YAP1 (Yes1 associated transcriptional regulator)
